Organism: Homo sapiens
Source: PanelApp Australia gene panels (green: diagnostic grade; amber: borderline; red: low evidence)

Genes on the panel (7):
- ACVRL1 (activin A receptor like type 1): green, (monoallelic; telangiectasia; pulmonary arterial hypertension) PMID:16542389
- DROSHA (drosha ribonuclease III): amber, (monoallelic; Neurodevelopmental disorder, MONDO:0700092; hereditary hemorrhagic telangiectasia MONDO:0019180) PMID:39654947 PMID:35405010
- ENG (endoglin): green, (monoallelic; Telangiectasia, hereditary hemorrhagic, type 1, 187300; Gastrointestinal telangiectasia (HP:0002604))
- EPHB4 (EPH receptor B4): green, (monoallelic; Capillary malformation-arteriovenous malformation-2, MIM# 618196)
- GDF2 (growth differentiation factor 2): green, (both monoallelic and biallelic; Telangiectasia, hereditary hemorrhagic, type 5 615506; pulmonary arteriovenous malformations) PMID:23972370 PMID:27081547
- RASA1 (RAS p21 protein activator 1): green, (monoallelic; Capillary malformation-arteriovenous malformation 608354) PMID:27081547 PMID:29891884
- SMAD4 (SMAD family member 4): green, (monoallelic; Juvenile polyposis/hereditary hemorrhagic telangiectasia syndrome, 175050) PMID:16613914

Panel: Hereditary Haemorrhagic Telangiectasia
This panel was developed for use in cases with a clinical diagnosis of hereditary haemorrhagic telangiectasia. It is maintained by Royal Melbourne Hospital. It is a consensus panel used by VCGS.
Parent terms: is a Vascular disorders
